miR-488-3p
Mus musculus, TargetScan Mouse

Method: predicted from conserved seed matches in 3' UTRs; 8mer sites are usually the strongest, then 7mer-m8 and 7mer-A1

Predicted targets whose best site is 7mer-1a (48):
Usp48, Creb1, Efl1, Hecw1, Cggbp1, Vamp4, Tsc22d2, Rbms3, Dnajb1, Plk4, Exd1, Kidins220, Kcnh5, Mycbp2, Mdn1, Jade1, Clec14a, Has2, Rabgap1l, Vapb, Mtf2, Fap, Cybrd1, Nampt, Coq10b,
Nhej1, Pde3a, Zbtb46, Rab30, Rnpc3, Nsun3, Srsf1, Ube3a, Sparc, Tial1, Kpna4, Amfr, Snap23, Nlgn1, Eif4g3, Cebpg, Zbtb1, Rap1a, Parp8, Nlgn3, Nadk, Mgat2, Tmem126a

Predicted targets whose best site is 7mer-m8 (175):
1700025G04Rik, Aff4, Ago3, Akap11, Akap17b, Ank3, Ankhd1, Ankrd13c, Ankrd28, Ap3b1, Arfip2, Arhgef11, Arhgef6, Ark2c, Armcx3, Atg4a, Atp6v1d, Atxn7l1, AW554918, Brwd3, Btg1, C1galt1, Calcr, Calm1, Camta1,
Caprin1, Ccdc71, Ccdc85c, Ccdc88a, Cdh12, Cdyl2, Celf3, Cep97, Cers6, Cib2, Cnot6l, Cog5, Coil, Coq10a, Cyb561d1, Dab2ip, Dcc, Dctd, Dgcr2, Dnaja2, Dnajc10, Dock5, Ebf2, Eif3j1, Elavl2,
Epb41l3, Erlec1, Esrrg, Ext1, Fbxl5, Fbxo7, Fem1c, Fign, Glud1, Gm5084, Gm9930, Gmpr, Gnai1, Gpr101, Gtf2a1, Gtf2i, Hivep1, Hycc2, Ints15, Itpr2, Kcnb2, Kcns2, Lcor, Ldlrad4, Ldlrap1,
Lhx6, Lmx1a, Lrrc28, Lrrc41, Lrtm1, Map2, Map3k1, Mapk9, Mat2a, Mbtd1, Mecom, Meis1, Mgat4a, Mmp15, Mnat1, Mtf1, Ncbp1, Nell2, Nfia, Nfib, Nova1, Npffr1, Nrn1, Ntmt2, Nudt5,
Otud4, Pafah1b1, Pak5, Pax3, Peak1, Pex14, Pgrmc2, Pik3r1, Polr2f, Pou3f4, Prcp, Prmt7, Prpf40a, Ptgr3, Ptprt, Pxdn, Rab14, Rab7, Rad51d, Rap1b, Rbpj, Relch, Rfx3, Rheb, Rhob,
Rnf139, Rnf149, Rnf41, Rtn4rl1, Samd5, Sarm1, Scai, Sec63, Senp8, Sf3b1, Sh2b3, Sh3bgrl, Sh3kbp1, Six1, Slc24a2, Slc4a7, Slc72a1, Slco2a1, Smad4, Snx27, Sobp, Sorl1, Sp1, Sptssa, St8sia2,
Stag2, Stam, Stk4, Stx1b, Syt1, Tasor, Tbc1d15, Tet3, Tmem260, Tnfrsf19, Traf4, Trp53inp2, Ust, Utp15, Vash1, Vps35, Wdr54, Ywhaq, Zbtb20, Zbtb37, Zdhhc8, Zfand3, Zfhx3, Zfp609, Zfyve26

Predicted targets whose best site is 8mer (139):
Fzd7, Rps6ka3, Marchf3, Tnrc6b, Zranb1, Yme1l1, Akap13, Zfp281, Grin2b, Atp2b1, Mdga2, Ncf2, Hsf5, Emc4, Fscn1, Ddx4, Kif18a, Pcdhb7, Sstr1, Ammecr1, Fam120a, Pura, Fam180a, Gria3, Igf1,
Dbndd2, Eif3a, Pld5, Sin3a, Rgs7bp, Opcml, Rbbp5, Mrrf, Sftpa1, Rab11fip4, Lgi1, Tpbgl, Pyroxd2, Cyrib, Gabrb2, Drg1, Mmp1b, Rab11fip1, Dlg2, Dmbx1, Wwp1, Adgre5, Hs2st1, Ctdspl, Dtd2,
Mon1b, Amph, Rufy2, Sirt1, Upk1b, Tmem33, S100a3, Ppara, Bcorl1, Pcdhb10, Ier2, Cgnl1, Atad1, Nrsn2, Pcdhb11, Tada1, Tcp1, Pdc, Slc40a1, Tnfsf11, Dennd1a, Rpl39, Epha5, Fgfr3, Bet1,
Adam11, Prorsd1, Pcdh18, Rhot1, Inip, Setx, Stk25, St6galnac3, Foxp1, Cc2d1b, Slc44a1, Csnk2a1, Rps6ka6, Rac1, Tbx2, Tanc2, Nptn, Creld2, Etl4, Lypd1, Arb2a, Rngtt, Cenpo, Ccng1, Bahcc1,
Lrp4, Zfp334, Deptor, Cldnd1, Cbx5, Nkrf, Qrfp, Rsbn1l, Pten, Tor1a, Brpf1, Lox, Eef1akmt2, Cep72, Ptrhd1, Wdcp, Pcdhb3, Dazl, Gabrb3, Nfx1, Nipal3, Rspry1, Ciao3, Chmp2b, Nol4l,
Abcf3, Tenm1, Nkiras1, Prrc2b, Psen1, Gspt1, Psmd7, Klhl3, Rabep1, Eif4e3, Klhl31, Rab9b, Pdx1, Ppme1
